# cell-cell junction organization

Organism: Bos taurus
Source: Gene Ontology annotations
Aspect: biological process
Evidence codes: IBA biological aspect of ancestor; IEA electronic annotation; ISS sequence or structural similarity

A process that is carried out at the cellular level which results in the assembly, arrangement of constituent parts, or disassembly of a cell-cell junction. A cell-cell junction is a specialized region of connection between two cells.

Genes annotated directly (6):
- SMAD3 (SMAD family member 3): involved in, IEA
- AJM1 (apical junction component 1 homolog): involved in, IEA; IBA
- CXADR (CXADR Ig-like cell adhesion molecule): involved in, ISS
- TGFB1 (transforming growth factor beta 1): involved in, IEA; ISS
- PRKCI (protein kinase C iota): involved in, IEA
- TGFB2 (transforming growth factor beta 2): involved in, ISS

Genes annotated directly: involved in, IBA (4):
LIMS2, TJP2, CLDN7, TJP3

Further genes annotated to more specific terms (73):
- F2R (coagulation factor II thrombin receptor)
- JUP (junction plakoglobin)
- CDH13 (cadherin 13)
- F2RL1 (F2R like trypsin receptor 1)
- CRB3 (crumbs cell polarity complex component 3)
- ADAM10 (ADAM metallopeptidase domain 10)
- CDH1 (cadherin 1)
- ARL2 (ADP ribosylation factor like GTPase 2)
- CD177 (CD177 molecule)
- FLCN (folliculin)
- ILDR1 (immunoglobulin like domain containing receptor 1)
- DSC1 (desmocollin 1)
- RAB13 (RAB13, member RAS oncogene family)
- CDH5 (cadherin 5)
- CDH24 (cadherin 24)
- CDH6 (cadherin 6)
- CDH10 (cadherin 10)
- PKP4 (plakophilin 4)
- PECAM1 (platelet and endothelial cell adhesion molecule 1)
- CNTNAP1 (contactin associated protein 1)
- CDH7 (cadherin 7)
- GJA5 (gap junction protein alpha 5)
- NR1H4 (nuclear receptor subfamily 1 group H member 4)
- CDH4 (cadherin 4)
- WDR1 (WD repeat domain 1)
- FBF1 (Fas binding factor 1)
- CLDN6 (claudin 6)
- DSP (desmoplakin)
- CDH15 (cadherin 15)
- DSG3 (desmoglein 3)
- EPHA4 (EPH receptor A4)
- ACTG1 (actin gamma 1)
- ECT2 (epithelial cell transforming 2)
- LSR (lipolysis stimulated lipoprotein receptor)
- PKP3 (plakophilin 3)
- GJC1 (gap junction protein gamma 1)
- OCLN (occludin)
- PTPRO (protein tyrosine phosphatase receptor type O)
- OCEL1 (occludin/ELL domain containing 1)
- PAK2 (p21 (RAC1) activated kinase 2)
- SMAD7 (SMAD family member 7)
- CLDN11 (claudin 11)
- KIRREL1 (kirre like nephrin family adhesion molecule 1)
- CDH20 (cadherin 20)
- GJB6 (gap junction protein beta 6)
- CLDN5 (claudin 5)
- CD9 (CD9 molecule)
- NPHS1 (NPHS1 adhesion molecule, nephrin)
- TBCD (tubulin folding cofactor D)
- CDHR1 (cadherin related family member 1)
- GJB2 (gap junction protein beta 2)
- PKP1 (plakophilin 1)
- CSK (C-terminal Src kinase)
- INAVA (innate immunity activator)
- CSF1R (colony stimulating factor 1 receptor)
- CDH12 (cadherin 12)
- GRHL2 (grainyhead like transcription factor 2)
- CLDN18 (claudin 18)
- CDH18 (cadherin 18)
- CLDN1 (claudin 1)
- CDH2 (cadherin 2)
- SNAI2 (snail family transcriptional repressor 2)
- CLDN19 (claudin 19)
- CDH3 (cadherin 3)
- RHOA (ras homolog family member A)
- PRTN3 (proteinase 3)
- RHOC (ras homolog family member C)
- ACTB (actin beta)
- CTNNB1 (catenin beta 1)
- PLEKHA7 (pleckstrin homology domain containing A7)
- FLOT1 (flotillin 1)
- RAMP2 (receptor activity modifying protein 2)
- CLDN3 (claudin 3)

Identifier: GO:0045216
Synonyms: cell-cell junction assembly and maintenance; cell-cell junction organisation; intercellular junction assembly and maintenance
Parent terms: is a cell junction organization
Child terms with annotated genes: desmosome organization (8); cell-cell junction assembly (59); adherens junction organization (30); cell-cell junction maintenance (12); tight junction organization (23); cell-cell junction disassembly (1)
